# mmu-miR-367-3p

Organism: Mus musculus
Source: RegNetwork

Targets (766):
Zfp939, Papola, Daam1, Mup3, Slc32a1, Usp28, Scg2, Sgpp1, Spata1, Pitpnc1, Snx30, Prpf4, Robo1, Rpl15, Ccnc, Wdfy3, Col12a1, Insyn2b, Slc30a4, Pik3r3, Prl, Cdh8, Hycc2, Tulp4, Klf4,
Lats2, Ing2, Sybu, Eif5b, Tagap1, Gdf6, Ust, Rab23, Rap2c, Baz2a, Fam20b, Socs5, Rbfox2, Mark1, Prkab2, Rbbp6, Zcchc2, Slx4, Myo1b, Ubxn7, Ube2w, Rnf152, Nufip2, Asb7, Dpp10,
Mamdc2, Adam21, Kcnd2, Fndc3b, Dock5, Mitf, Sfxn1, Ghitm, Nckap5, Nsmaf, Pitpna, Rhpn2, Grp, Nfyc, Prdm16, Sox11, Vim, Cask, Mob1b, B3galt2, Dgkg, Zbtb18, Farp1, Col27a1, Atxn1l,
Bltp1, Ddx3x, Cracd, Map2, Ttc9, Col11a1, Aff4, Ccnl2, Runx1t1, Med19, Slc51a, Tob1, Braf, Adam23, Cntn1, Chst7, 9130221H12Rik, Fnbp4, Bmper, Tmem229a, Adk, Dpy30, Sec24a, Bcl11a, Gnpda2,
Fnip1, Atl1, Gpr158, Tbc1d12, Atp2b3, Sdc2, Adm, Ppp1r3a, Atp6v0c, Cadm2, Plxna4, Dus2, Tfdp2, Bcat2, Lrrc8d, Sertad2, Nsg1, Creb1, Naa30, C77370, Zfp740, Rab3c, Gria4, Plekhm1, Ugp2,
Rap1b, Frs2, Sec24c, Zdhhc21, Strn3, Sobp, Eif5, Anxa3, Prrc2b, Nacc2, Osbpl8, Gramd2b, Pmepa1, Kat2b, Lmo2, Scp2d1, Azin1, Atxn3, Sesn3, Trip12, Acox1, Hnf1b, Polk, Nrf1, Sertad3,
Slc25a3, Bach1, Ski, Nox4, Dcaf6, Cnih1, Ppil1, Cend1, Cald1, Fosl2, Lgalsl, Hnrnpu, Esrp1, Robo2, Bsdc1, Pfkfb4, Zfc3h1, Kmt5b, Pfkfb2, Itga5, Far1, Ark2n, Plekha1, Gpr85, Itga8,
Smad6, Ubqln3, Rsbn1, Greb1l, Fundc1, Ro60, Cnot2, Golga1, Syne1, Fstl1, Gpbp1l1, Aida, Gpr137c, Zbtb40, Egr2, Arhgef25, Macir, Ric1, Sdc3, Mgll, Gria3, Arl4c, Tob2, Rabgap1l, Col1a2,
Slc25a51, Ints6l, Atp11b, Mup20, Nfat5, Dcaf8, Rbm47, Foxn2, Phtf2, Ube2d3, Adamtsl3, Mpp1, Zfp385b, Snapc1, Fhl2, A630012P03Rik, Fbxo33, Aars1, Kcnk10, Pcgf3, Ppp1r9a, Acsl3, Nptn, Nherf2, Mmd,
Klhl29, Setd5, Arhgap29, Slc9a1, Il17rd, Adcy3, Dbt, Cpeb2, Ube2g1, Zfp827, Tor1aip2, Tbl1xr1, Ahcyl1, Galnt5, Nudcd3, Rab14, Slc25a36, Ddx3y, Trio, Pik3ca, Myo18a, Spin2c, Pcmtd1, Josd1, Rprd2,
Tent4a, Btbd8, Slc22a5, Camk1d, Hand1, Arhgef17, Fcho2, Tpcn1, Dock9, Rfx7, Myo5a, Dkk3, Mier3, Tnrc6b, Gdf11, Gca, Trp63, Bcl2l11, Nsmf, Gpc6, Trak2, Arih1, Ttc14, Dnajc30, Rbpj,
Naa15, Otud4, Mcl1, Map3k20, Limch1, Dock4, Dnmt3a, Rbl2, Nfib, Osbpl9, Fam81a, Arhgap24, Nsf, Mtf1, Stard13, Rassf3, 1810055G02Rik, Tcf21, Ppp1r37, Rragd, Scai, Hecw1, Stk39, Plekha6, Dnajc5b,
Golga4, Ddit4, Fhip2a, Zfp654, Pou2f3, 5330439B14Rik, Jmjd1c, Mon2, Klhdc10, Nrcam, Fga, Vps54, Ndufa5, Mup4, Lrch1, Esrrg, Pdzd2, Ptpro, Hivep1, Glce, Kdm5c, Nkx2-3, Snn, Ivl, Ywhaq,
Map1b, Ccdc178, Igfbp5, Actc1, Ppm1h, Npas3, Wnk3, Zbtb34, Yipf4, Gfpt2, Spryd4, Npc1, Fry, Acaca, Fryl, Pten, Pikfyve, Cebpa, Ikzf2, Sik2, Lhfpl2, Armc1, Zfp148, Erp29, Capn1,
Ptprd, Marchf8, Kcna1, Twist1, Nlk, Chtop, Slc38a2, Epha8, Cic, Qki, Ibtk, Cdh10, Adgrb3, Ibsp, Dmrtc1a, Dnajb9, Hmga2, Ndp, Mill1, Fbn1, Pcsk5, Snap91, Fst, Gpr173, Tafa1,
Tgif1, Mblac2, Syndig1, Dclk2, Iqgap2, Fasl, AI593442, Hand2, Zpld2, Mast4, Tent4b, Hcn2, Gpr180, Adam10, Zfpm2, Chd9, Atrx, Adrb2, Klra7, Pnisr, Arid1b, Sfmbt2, Desi1, Baz2b, Tsc1,
Pof1b, Foxp2, Eloa, Zfp512b, Zscan12, Arx, Tcf4, Tmem184b, Slc25a32, Rnf4, Cnep1r1, Luzp1, Foxg1, Tfb1m, Nfia, Sgk1, Kcnmb4, Hhip, Arrdc4, Fbxw2, Itga6, Map3k1, Insig1, Rfx1, Cachd1,
Creb3l2, Sun1, Dmd, Dcp1a, Stam, Sim2, Nr2f2, Ppp1r12c, Cacna1i, Stk10, Atp8b1, Nefm, Dsg1b, Ubash3b, Cntn4, Lonrf3, Syncrip, Slco6c1, Lats1, Cdk16, Uqcrfs1, G3bp2, Dcx, Zfhx4, Ctnnbip1,
Pkdcc, Cd209a, Gap43, Has2, Sgk3, Scn3a, Crem, Cep41, B230219D22Rik, Dmrtc1c1, Negr1, Prc1, Mtif3, Ergic2, Scn7a, Caln1, Lin54, Clec14a, Bend6, Rrbp1, Prkacb, Spmip3, Sphk2, Grhl1, Lce3f,
Pds5b, Acbd3, Them4, Csmd3, Rnf38, Kalrn, Myt1, Nova1, Jade1, Peak1, Corin, Hbegf, Tshb, Gria1, Slc12a2, Maml2, Cdca7l, Tead1, Asxl2, Phldb2, Lnx2, Serpinf1, Clec16a, Mtmr7, Pdgfd,
Adam19, Rad21, Chmp7, Abi3bp, Tacc2, Mycbp2, Nol7, Fam76b, Pax3, E2f3, Bcl11b, Pip4k2c, Abhd13, Rps6ka4, Foxp1, Cacna1h, H3f3b, Dscaml1, Lin28b, Mfhas1, Pip5k1c, Lurap1l, Dab2ip, Rnf103, Rnf44,
Cmas, Cd69, Ppcs, Sp1, Mtdh, Smurf1, Erc2, Fam20c, Brms1l, Pp2d1, Fbxo28, Qser1, Clk3, Smad7, Avl9, Inpp4a, Ranbp2, Ranbp9, Myt1l, Gata2, Slc41a1, Glyr1, Tmem87a, Akap1, Cnnm4,
Tub, Nol4l, Nptx1, Kcnk3, Pgam1, Jmy, S1pr1, Dtx2, Nars1, Ppm1a, Rgs17, Mboat2, Cacna1c, Rev3l, Cdkn1c, Alpk3, Mrpl33, Pcolce2, Atp6ap2, Azi2, Slc12a5, Ttc39b, Cilk1, Arrdc3, Rgs7bp,
Neurl1b, Eml4, Klf2, Kidins220, Dcbld1, Ptger4, Kcnc4, Ankib1, Zc3h15, Myh9, Map2k4, Has3, Gtf2a1, Gid4, Dpys, Cpeb1, Plp1, Actl11, Xylt2, Tet2, Pax9, Ak3, Pcdh9, Hmx3, Rbm27,
Xiap, Pde10a, Sik1, Gpm6a, Akap10, Kif3b, Itprid2, Isca1, Styx, Syn2, Prkar2b, Wasl, Dnajc4, Eif3j1, Mir99ahg, Dicer1, Rnf180, Pramel3a, Eif4g2, Slc6a1, Gramd1b, Evi5, Cd2ap, Zfp280d, Skor1,
Man1a, Bsn, Btg2, Sec16b, Med29, Necap1, Csmd1, Ptprj, Pik3cb, BC094916, Uhrf2, Fmr1, Zeb2, Zbtb10, Pdlim3, Ypel2, Lnpep, Tbx3, Gxylt1, Dynlt3, Sema3a, Itgav, Zfhx3, Hnrnph3, Cldn11,
Dnm1l, Ptprk, Abat, Elovl4, Zfp677, Wwp2, Map4k5, Morc3, Opcml, Prkar1a, Ldlrad4, Npnt, Ryr3, Ncoa3, Cdc42bpa, Nectin1, Slitrk5, Slc17a6, Aicda, Lin28a, Kif5b, Rbpms2, Gata6, Adgra2, Mtf2,
Oser1, Fhl3, Pitpnm2, Wrnip1, Pdzd8, Fam135a, Slc45a3, Nrg1, Angptl2, Stag2, Herc2, Phf3, Atp2a2, Lmbr1l, Ankrd44, Nlgn1, Eomes, Sbno1, Tef, Man2a1, Chka, Ccne2, Srpra, Cbln4, Gnaq,
Klhl14, Mylip, Appl1, Fli1, Cdyl, Tfpi2, Nsd3, Gabra3, Eps8, Per2, Rab8b, Scn8a, Exoc5, B630019K06Rik, Cops2, Fmn2, Pcdh10, Rhod, Srsf4, Dmxl1, Zfp711, Srpk2, Nomo1, Fnip2, Zdhhc5,
Neurod1, Ube2z, Phlpp2, Marcks, Fam110b, Fubp1, Traf3, Nkrf, Dusp10, Hps6, Snx25, Edem1, Cdc42, Tecpr2, Pafah1b1, Anp32e, 4921509C19Rik, Myo10, Jade2, Itpr1, Slc24a3, Dennd4b, Zfyve21, Cpeb3, Jarid2,
Dsc2, Slf2, Prdm13, Mecp2, Tnf, Adamtsl1, Fzd10, Fbxw7, Cxxc5, Clip4, Herpud2, Mapk8ip1, Oaz3, Bahcc1, Mff, Ccnjl
